Gene list: synaptic vesicle cycle (GO:0099504)
Species: Drosophila melanogaster
Database: FlyEnrichr library GO Biological Process 2018
Set type: genes annotated to a Gene Ontology biological process

Genes (10):
- ClC-c (Chloride channel-c)
- cmpy (crimpy)
- Fife (fife)
- Fmr1 (Fragile X messenger ribonucleoprotein 1)
- gbb (glass bottom boat)
- Git (G protein-coupled receptor kinase interacting ArfGAP)
- shi (shibire)
- stnB (stoned B)
- VGAT (Vesicular GABA Transporter)
- VGlut (Vesicular glutamate transporter)
